Factor: CDKN1B (cyclin dependent kinase inhibitor 1B)
Organism: Homo sapiens
Source: GTRD 20.06 (part 2 of 6)
Method: at least one ChIP-seq meta-cluster of the factor in the promoter, -1000 to +100 bp from the transcription start site

Bound genes, continued:
CDH23, CDH24, CDH26, CDH3, CDH4, CDH5, CDHR2, CDHR3, CDHR4, CDIN1, CDIPT, CDIPTOSP, CDK1, CDK10, CDK11A, CDK11B, CDK12, CDK13, CDK14, CDK16, CDK17, CDK18, CDK19, CDK2, CDK20,
CDK2AP1, CDK2AP2, CDK3, CDK4, CDK5R1, CDK5R2, CDK5RAP1, CDK5RAP2, CDK5RAP3, CDK6, CDK6-AS1, CDK7, CDK8, CDK9, CDKAL1, CDKL1, CDKL2, CDKL3, CDKL5, CDKN1A, CDKN1B, CDKN1C, CDKN2AIP, CDKN2C, CDKN2D,
CDKN3, CDNF, CDPF1, CDR2, CDR2-DT, CDR2L, CDRT15P3, CDS1, CDS2, CDT1, CDV3, CDYL, CDYL-AS1, CDYL2, CEACAM1, CEACAM16-AS1, CEACAM19, CEACAM7, CEBPA, CEBPA-DT, CEBPB, CEBPB-AS1, CEBPD, CEBPG, CEBPZ,
CEBPZOS, CELF1, CELF2, CELF4, CELF5, CELF6, CELSR1, CELSR2, CELSR3, CEMIP, CEMIP2, CEMP1, CENATAC, CEND1, CENPA, CENPB, CENPBD1P, CENPC, CENPE, CENPF, CENPI, CENPK, CENPL, CENPM, CENPN,
CENPO, CENPP, CENPQ, CENPS, CENPS-CORT, CENPT, CENPU, CENPV, CENPX, CEP104, CEP112, CEP120, CEP128, CEP131, CEP135, CEP15, CEP152, CEP162, CEP164, CEP170, CEP19, CEP192, CEP20, CEP250, CEP290,
CEP295, CEP350, CEP43, CEP44, CEP55, CEP57, CEP57L1, CEP63, CEP68, CEP70, CEP72, CEP76, CEP78, CEP83, CEP83-DT, CEP85, CEP85L, CEP95, CEP97, CEPT1, CERCAM, CERK, CERKL, CERS2, CERS4,
CERS5, CERS6, CERT1, CES2, CES3, CES5A, CETN3, CETN3-AS1, CFAP119, CFAP157, CFAP184, CFAP20, CFAP206, CFAP210, CFAP221, CFAP251, CFAP263, CFAP276, CFAP298, CFAP298-TCP10L, CFAP300, CFAP36, CFAP410, CFAP418, CFAP418-AS1,
CFAP43, CFAP45, CFAP46, CFAP52, CFAP53, CFAP54, CFAP57, CFAP58, CFAP58-DT, CFAP61, CFAP65, CFAP65-AS1, CFAP68, CFAP69, CFAP69P1, CFAP70, CFAP74, CFAP77, CFAP91, CFAP92, CFAP96, CFAP97, CFAP99, CFB, CFDP1,
CFL1, CFL1P1, CFL2, CFLAR, CFLAR-AS1, CGAS, CGB1, CGB7, CGGBP1, CGN, CGRRF1, CH25H, CHAC1, CHAF1A, CHAF1B, CHAMP1, CHAT, CHCHD1, CHCHD10, CHCHD2, CHCHD2P5, CHCHD3, CHCHD4, CHCHD5, CHCHD6,
CHCHD7, CHCT1, CHD1, CHD1L, CHD2, CHD3, CHD4, CHD6, CHD7, CHD8, CHD9, CHD9NB, CHEK1, CHEK2, CHERP, CHFR, CHIC1, CHIC2, CHID1, CHILL1, CHIT1, CHKA, CHKB, CHKB-CPT1B, CHKB-DT,
CHLSN, CHML, CHMP1A, CHMP1B, CHMP2A, CHMP2B, CHMP3, CHMP4A, CHMP4B, CHMP4C, CHMP5, CHMP6, CHMP7, CHN1, CHN2, CHORDC1, CHP1, CHPF2, CHPT1, CHRAC1, CHRDL1, CHRM1, CHRM1-AS1, CHRM4, CHRNA1,
CHRNA5, CHRNA7, CHRNB1, CHRNB4, CHROMR, CHST10, CHST11, CHST12, CHST14, CHST15, CHST2, CHST7, CHSY1, CHSY3, CHTF18, CHTF8, CHUK, CHURC1, CHURC1-FNTB, CIAO1, CIAO2A, CIAO2B, CIAO3, CIART, CIB1,
CIB2, CIB4, CIBAR1, CIBAR1-DT, CIC, CIDEB, CIDEC, CIDECP1, CIITA, CILK1, CIMAP1B, CIMAP1D, CIMIP2B, CIMIP2C, CIMIP5, CINP, CIPC, CIRBP, CIROZ, CIRSR, CISD1, CISD2, CISD3, CISH, CISTR,
CIT, CITED1, CITED2, CITED4, CIZ1, CKAP2, CKAP2-DT, CKAP2L, CKAP4, CKAP5, CKB, CKLF, CKLF-CMTM1, CKMT2-AS1, CKS1B, CKS2, CLASP1, CLASP2, CLBA1, CLCC1, CLCF1, CLCN2, CLCN3, CLCN4, CLCN5,
CLCN6, CLCN7, CLCNKB, CLDN1, CLDN12, CLDN14-AS1, CLDN16, CLDN2, CLDN23, CLDN25, CLDN3, CLDN4, CLDN5, CLDN6, CLDN7, CLDND1, CLDND2, CLEC16A, CLEC2D, CLEC4G, CLHC1, CLIC1, CLIC3, CLIC4, CLIC6,
CLINT1, CLIP1, CLIP2, CLIP4, CLK2, CLK3, CLK4, CLMB, CLMN, CLMP, CLN3, CLN5, CLN6, CLN8, CLN8-AS1, CLNS1A, CLOCK, CLP1, CLPB, CLPP, CLPS, CLPSL2, CLPTM1, CLPTM1L, CLPX,
CLSTN1, CLSTN3, CLTA, CLTB, CLTC, CLTCL1, CLU, CLUH, CLUHP3, CLUL1, CLYBL, CMAS, CMBL, CMC1, CMC2, CMC4, CMIP, CMPK1, CMPK1P2, CMTM3, CMTM4, CMTM6, CMTM7, CMTM8, CMTR1,
CMTR2, CNBD2, CNBP, CNDP2, CNEP1R1, CNGA1, CNGA3, CNGB1, CNIH1, CNIH2, CNIH3, CNIH3-AS2, CNIH4, CNKSR2, CNKSR3, CNN2, CNN3, CNNM2, CNNM3, CNNM4, CNOT1, CNOT10, CNOT11, CNOT12, CNOT2,
CNOT3, CNOT4, CNOT6, CNOT6L, CNOT7, CNOT8, CNOT9, CNP, CNPPD1, CNPY2, CNPY4, CNR1, CNR2, CNST, CNTD1, CNTN1, CNTN2, CNTNAP1, CNTNAP2, CNTNAP3, CNTNAP3C, CNTRL, CNTROB, COA1, COA3,
COA5, COA6, COA6-AS1, COA7, COA8, COASY, COBLL1, COG1, COG2, COG3, COG4, COG5, COG6, COG7, COG8, COIL, COL12A1, COL13A1, COL14A1, COL16A1, COL19A1, COL1A1, COL20A1, COL24A1, COL27A1,
COL4A1, COL4A2, COL4A3, COL5A1, COL6A1, COL6A4P1, COL7A1, COL8A1, COL8A2, COL9A2, COL9A3, COLCA1, COLGALT1, COMMD1, COMMD10, COMMD2, COMMD3, COMMD3-BMI1, COMMD4, COMMD5, COMMD6, COMMD7, COMMD8, COMMD9, COMT,
COMTD1, COP1, COPA, COPB1, COPB2, COPB2-DT, COPE, COPG1, COPG2, COPRS, COPS2, COPS3, COPS4, COPS5, COPS6, COPS7B, COPS8, COPS8-DT, COPS9, COPZ1, COPZ2, COQ10A, COQ10B, COQ2, COQ3,
COQ4, COQ5, COQ6, COQ7, COQ7-DT, COQ8A, COQ8B, CORIN, CORO1A, CORO1B, CORO1C, CORO2A, CORO2B, CORO6, CORO7, CORO7-PAM16, COSMOC, COTL1, COX10, COX10-DT, COX11, COX14, COX15, COX16, COX17,
COX18, COX19, COX20, COX4I1, COX5A, COX5B, COX6A1, COX6B1, COX6B2, COX6C, COX6CP18, COX6CP7, COX7A2, COX7A2L, COX7C, COX8A, COX8CP1, COXFA4, COXFA4L2, COXFA4L3, CP, CPA4, CPA5, CPA6, CPAMD8,
CPAP, CPB2-AS1, CPD, CPE, CPEB3, CPEB4, CPED1, CPLANE1, CPLANE2, CPM, CPNE1, CPNE2, CPNE3, CPNE4, CPNE5, CPNE7, CPNE8, CPOX, CPPED1, CPQ, CPSF1, CPSF2, CPSF3, CPSF4, CPSF6,
CPSF7, CPT1A, CPT1B, CPT1C, CPT2, CPTP, CPVL, CR2, CRABP2, CRACD, CRACR2A, CRACR2B, CRADD, CRAMP1, CRAT, CRB3, CRCP, CREB1, CREB3, CREB3L1, CREB3L2, CREB5, CREBBP, CREBL2, CREBZF,
CREG1, CREG2, CRELD1, CRELD2, CREM, CRHR1, CRIM1, CRIM1-DT, CRIP2, CRIPT, CRISPLD1, CRISPLD2, CRK, CRKL, CRLF1, CRLF2, CRLF3, CRLS1, CRNKL1, CROCC, CROCCP2, CROCCP3, CROT, CRPPA, CRTAP,
CRTC1, CRTC2, CRTC3, CRTC3-AS1, CRY1, CRY2, CRYBA2, CRYBB2P1, CRYBG1, CRYBG2, CRYBG3, CRYL1, CRYM, CRYZ, CRYZL1, CRYZL2P, CRYZL2P-SEC16B, CS, CSAD, CSDE1, CSE1L-DT, CSF1, CSF1R, CSF2, CSF2RA,
CSF3, CSGALNACT1, CSGALNACT2, CSGALNACT2-DT, CSH2, CSHL1, CSK, CSKMT, CSMD3, CSNK1A1, CSNK1D, CSNK1E, CSNK1G1, CSNK1G2, CSNK2A2, CSNK2B, CSPG4, CSPP1, CSRNP1, CSRNP2, CSRP1, CSRP1-AS1, CSRP2, CST1, CST2,
CST7, CST9, CSTB, CSTF1, CSTF2, CSTF2T, CSTF3, CSTF3-DT, CSTPP1, CT45A10, CT62, CT75, CT83, CTB-1I21.1, CTBP1, CTBP1-DT, CTBP2, CTBS, CTC1, CTCF, CTDNEP1, CTDP1, CTDP1-DT, CTDSP1, CTDSP2,
CTDSPL, CTDSPL2, CTF1, CTH, CTHRC1, CTIF, CTNNA1, CTNNA1-AS1, CTNNB1, CTNNBIP1, CTNNBL1, CTNND1, CTNND2, CTNS, CTPS1, CTPS2, CTR9, CTSA, CTSB, CTSD, CTSE, CTSF, CTSH, CTSL, CTSO,
CTSV, CTSZ, CTTN, CTTNBP2, CTTNBP2NL, CTU1, CTU2, CTXN1, CUEDC1, CUL2, CUL3, CUL4A, CUL4B, CUL5, CUL9, CUTA, CUTALP, CUTC, CUX1, CWC15, CWC22, CWC25, CWC27, CWF19L1, CWF19L2,
CXADR, CXCL1, CXCL12, CXCL14, CXCL2, CXCL3, CXCR4, CXorf38, CXorf58, CXXC1, CXXC4, CXXC4-AS1, CXXC5, CXXC5-AS1, CYB561, CYB561A3, CYB561D1, CYB561D2, CYB5A, CYB5B, CYB5D1, CYB5D2, CYB5R1, CYB5R2, CYB5R3,
CYB5R4, CYB5R5, CYBA, CYBC1, CYC1, CYFIP1, CYFIP2, CYGB, CYLD, CYMP, CYP1A1, CYP1B1, CYP20A1, CYP24A1, CYP26B1, CYP27A1, CYP27B1, CYP2E1, CYP2J2, CYP2R1, CYP2S1, CYP2T1P, CYP2U1, CYP2W1, CYP39A1,
CYP46A1, CYP4A11, CYP4V2, CYP51A1, CYP51A1-AS1, CYREN, CYRIA, CYRIB, CYSRT1, CYSTM1, CYTH1, CYTH2, CYTH3, CYTH4, CYTIP, CYTOR, CYYR1-AS1, CZIB, CZIB-DT, D2HGDH, DAAM1, DAAM2, DAB1, DAB2, DAB2IP,
DACH1, DACT1, DACT2, DACT3, DACT3-AS1, DAD1, DAG1, DAGLA, DAGLB, DALRD3, DANCR, DAND5, DANT2, DAO, DAP, DAP-DT, DAP3, DAPK1, DAPK2, DAPK3, DARS1, DARS1-AS1, DARS2, DAW1, DAXX,
DAZAP1, DAZAP2, DBF4, DBF4B, DBIL5P, DBN1, DBNDD1, DBNDD2, DBNL, DBP, DBR1, DCAF1, DCAF11, DCAF12, DCAF13, DCAF15, DCAF16, DCAF17, DCAF5, DCAF6, DCAF7, DCAF8, DCAKD, DCBLD1, DCBLD2,
DCC, DCDC1, DCDC2, DCDC2B, DCK, DCLK1, DCLK2, DCLRE1A, DCLRE1B, DCLRE1C, DCP1A, DCP1B, DCP2, DCPH1, DCPS, DCST2, DCTD, DCTN1, DCTN2, DCTN4, DCTN5, DCTN6, DCTN6-DT, DCTPP1, DCUN1D1,
DCUN1D2, DCUN1D3, DCUN1D4, DCUN1D5, DDA1, DDAH1, DDAH2, DDB1, DDB2, DDC-AS1, DDHD1, DDHD1-DT, DDHD2, DDI2, DDIAS, DDIT3, DDIT4, DDIT4-AS1, DDIT4L, DDIT4L-AS1, DDN, DDO, DDOST, DDR1, DDRGK1,
DDT, DDX1, DDX10, DDX11, DDX11-AS1, DDX11L10, DDX11L5, DDX17, DDX18, DDX19A, DDX19A-DT, DDX19B, DDX21, DDX24, DDX25, DDX27, DDX31, DDX39A, DDX39B, DDX3X, DDX41, DDX42, DDX46, DDX47, DDX49,
DDX5, DDX50, DDX51, DDX52, DDX54, DDX55, DDX56, DDX59, DDX6, DDX60L, DEAF1, DECR1, DECR2, DEDD, DEDD2, DEF6, DEF8, DEGS1, DEK, DELE1, DENND10, DENND11, DENND1A, DENND1B, DENND1C,
DENND2B, DENND2C, DENND3, DENND3-AS1, DENND4A, DENND4B, DENND4C, DENND5A, DENND5B-AS1, DENND6A, DENND6A-DT, DENND6B, DENR, DEPDC1, DEPDC1-AS1, DEPDC1B, DEPDC4, DEPDC5, DEPP1, DEPTOR, DERA, DERL1, DERL2, DERL3, DESI1,
DESI2, DEXI, DFFA, DFFB, DGAT1, DGAT2, DGAT2-DT, DGCR2, DGCR6L, DGCR8, DGKA, DGKD, DGKE, DGKG, DGKH, DGKQ, DGKZ, DGLUCY, DGUOK-AS1, DHCR24, DHCR7, DHCR7-DT, DHDH, DHFR, DHFR2,
DHH-AS1, DHODH, DHPS, DHRS1, DHRS11, DHRS12, DHRS13, DHRS3, DHRS4, DHRS4-AS1, DHRS4L1, DHRS4L2, DHRS7, DHRS7B, DHRS9, DHTKD1, DHX16, DHX29, DHX30, DHX32, DHX33, DHX34, DHX35, DHX38, DHX40,
DHX8, DHX9, DIABLO, DIAPH1, DIAPH1-AS1, DIAPH2, DIAPH3, DICER1, DICER1-AS1, DIDO1, DIMT1, DIP2A, DIP2B, DIP2C, DIPK1A, DIPK1B, DIPK2A, DIRC3, DIS3, DIS3L, DIS3L-AS1, DIS3L2, DISC1, DISP2, DISP3,
DIXDC1, DKFZP434A062, DKK1, DKK3, DKKL1, DLAT, DLC1, DLD, DLEC1, DLEU2, DLG1, DLG2, DLG3, DLG4, DLG5, DLGAP1-AS6, DLGAP3, DLGAP4, DLGAP4-AS1, DLGAP5, DLK2, DLL1, DLL3, DLL4, DLST,
DLX2, DLX2-DT, DLX3, DLX4, DMAC2L, DMAP1, DMC1, DMGDH, DMKN, DMPK, DMRT2, DMTF1, DMTF1-AS1, DMWD, DMXL1, DMXL2, DNA2, DNAAF1, DNAAF10, DNAAF11, DNAAF19, DNAAF2, DNAAF3, DNAAF8, DNAAF9,
DNAH1, DNAH11, DNAH14, DNAH17, DNAH2, DNAH3, DNAH6, DNAH7, DNAI1, DNAI3, DNAI4, DNAI7, DNAJA1, DNAJA2, DNAJA2-DT, DNAJA3, DNAJB1, DNAJB11, DNAJB12, DNAJB13, DNAJB14, DNAJB2, DNAJB4, DNAJB5, DNAJB5-DT,
DNAJB6, DNAJC1, DNAJC10, DNAJC11, DNAJC13, DNAJC14, DNAJC16, DNAJC17, DNAJC2, DNAJC21, DNAJC24, DNAJC25, DNAJC25-GNG10, DNAJC27, DNAJC27-AS1, DNAJC28, DNAJC3, DNAJC3-DT, DNAJC30, DNAJC4, DNAJC5, DNAJC6, DNAJC7, DNAJC8, DNAL1,
DNAL4, DNASE1, DNASE1L1, DNASE2, DNER, DNHD1, DNLZ, DNM1, DNM1L, DNM2, DNM3, DNMBP, DNMBP-AS1, DNMT1, DNMT3A, DNMT3B, DNPEP, DNPEP-AS1, DNPH1, DNTTIP1, DNTTIP2, DOC2A, DOCK1, DOCK11, DOCK3,
DOCK4, DOCK5, DOCK6, DOCK7, DOCK7-DT, DOCK8, DOCK9, DOHH, DOK1, DOK4, DOK6, DOK7, DOLK, DOLPP1, DONSON, DOP1A, DOP1B, DORIP1, DOT1L, DPAGT1, DPCD, DPF1, DPF2, DPF3, DPH1,
DPH2, DPH6, DPH6-DT, DPH7, DPM1, DPM3, DPP3, DPP4, DPP7, DPP8, DPP9, DPY19L1, DPY19L2P2, DPY19L2P3, DPY19L3, DPY19L3-DT, DPY19L4, DPY30, DPYD, DPYS, DPYSL2, DPYSL3, DR1, DRAM1, DRAM2,
DRAP1, DRC10, DRC12, DRC3, DRC4, DRC7, DRC8, DRC9, DRG1, DRG2, DRGX, DROSHA, DSCAM, DSCAML1, DSCC1, DSE, DSEL, DSEL-AS1, DSG2, DSN1, DSP, DSP-AS1, DST, DSTN, DSTYK,
DTD1, DTD2, DTL, DTNA, DTNB, DTNBP1, DTWD1, DTWD2, DTX2, DTX3L, DTX4, DTYMK, DUBR, DUS1L, DUS2, DUS3L, DUS4L, DUSP1, DUSP10, DUSP11, DUSP13B, DUSP14, DUSP16, DUSP18, DUSP19,
DUSP2, DUSP22, DUSP23, DUSP26, DUSP28, DUSP3, DUSP4, DUSP5, DUSP6, DUSP7, DUSP8, DUT, DUT-AS1, DVL2, DVL3, DXO, DYM, DYNC1H1, DYNC1I1, DYNC1I2, DYNC1LI1, DYNC1LI2, DYNC1LI2-DT, DYNC2H1, DYNC2I1,
DYNC2I2, DYNC2LI1, DYNLL1, DYNLL2, DYNLL2-DT, DYNLRB1, DYNLRB2, DYNLT1, DYNLT2, DYNLT2B, DYNLT3, DYNLT4, DYRK1A, DYRK1B, DYRK2, DYRK3, DYRK4, DYSF, DZANK1, DZIP1, DZIP1L, E2F1, E2F2, E2F3, E2F4,
E2F6, E2F7, E2F8, E4F1, EAF1, EAF2, EAPP, EARS2, EBAG9, EBAG9P1, EBF4, EBI3, EBLN3P, EBNA1BP2, EBPL, ECD, ECE1, ECE2, ECH1, ECHDC1, ECHDC2, ECHDC3, ECHS1, ECI1, ECI2,
ECI2-DT, ECM1, ECPAS, ECSIT, ECT2, EDAR, EDC4, EDEM1, EDEM2, EDEM3, EDF1, EDIL3, EDIL3-DT, EDNRB, EDRF1, EDRF1-DT, EEA1, EED, EEF1A1, EEF1A1P23, EEF1A1P25, EEF1A2, EEF1AKMT1, EEF1AKMT2, EEF1AKMT3,
EEF1B2, EEF1D, EEF1E1, EEF1G, EEF2, EEF2K, EEF2KMT, EEIG1, EEIG2, EEPD1, EFCAB12, EFCAB13, EFCAB14, EFCAB14-AS1, EFCAB5, EFCAB6, EFCAB6-DT, EFCAB7, EFEMP1, EFEMP2, EFHB, EFHC1, EFHD1, EFHD2, EFL1,
EFNA1, EFNA3, EFNA4, EFNA4-EFNA3, EFNB1, EFNB2, EFR3A, EFTUD2, EGF, EGFL8, EGFLAM-AS5, EGLN1, EGLN2, EGLN3, EGR1, EGR2, EGR3, EGR4, EHBP1, EHBP1L1, EHD1, EHD2, EHD3, EHD4, EHF,
EHMT1, EHMT2, EI24, EID1, EID2B, EIF1, EIF1AD, EIF1AX, EIF1B, EIF2A, EIF2AK1, EIF2AK2, EIF2AK3, EIF2AK3-DT, EIF2AK4, EIF2B1, EIF2B2, EIF2B3, EIF2B4, EIF2B5, EIF2D, EIF2S1, EIF2S2, EIF2S3, EIF3A,
EIF3B, EIF3D, EIF3E, EIF3F, EIF3G, EIF3H, EIF3I, EIF3J, EIF3J-DT, EIF3K, EIF3L, EIF4A1, EIF4A2, EIF4A3, EIF4B, EIF4E, EIF4E2, EIF4E3, EIF4EBP1, EIF4ENIF1, EIF4G1, EIF4G2, EIF4G3, EIF4H, EIF5,
EIF5A, EIF5A2, EIF5B, EIF6, EIPR1, ELAC1, ELAC2, ELANE, ELAPOR1, ELAPOR2, ELAVL1, ELF1, ELF2, ELF3, ELF4, ELFN1, ELFN1-AS1, ELFN2, ELK3, ELK4, ELL, ELL2, ELL3, ELMO1, ELMO2,
ELMO3, ELMOD1, ELMOD2, ELMOD3, ELN, ELOA, ELOA-AS1, ELOB, ELOC, ELOF1, ELOVL1, ELOVL3, ELOVL5, ELOVL6, ELOVL7, ELP1, ELP2, ELP3, ELP4, ELP5, ELP6, EMB, EMC1, EMC1-AS1, EMC3,
EMC4, EMC6, EMC7, EMC8, EMC9, EMD, EME1, EME2, EMG1, EMG1-1, EMILIN2, EML1, EML2, EML2-AS1, EML3, EML4, EML5, EML6, EMP1, EMP2, EMP3, EMSY, EMSY-DT, EMX1, EN2,
EN2-DT, ENAH, ENC1, ENDOD1, ENDOG, ENDOV, ENGASE, ENHO, ENKD1, ENKUR, ENO1, ENO1-AS1, ENO2, ENO3, ENO4, ENOPH1, ENOSF1, ENOX1, ENOX2, ENPP1, ENPP2, ENPP3, ENPP4, ENSA, ENSG00000004866,
ENSG00000064489, ENSG00000100101, ENSG00000105793, ENSG00000105889, ENSG00000105988, ENSG00000106540, ENSG00000111671, ENSG00000111780, ENSG00000111850, ENSG00000119812, ENSG00000120709, ENSG00000124224, ENSG00000124593, ENSG00000128438, ENSG00000133808, ENSG00000133961, ENSG00000137843, ENSG00000139323, ENSG00000140650, ENSG00000141858, ENSG00000141979, ENSG00000142539, ENSG00000144455, ENSG00000144785, ENSG00000145075,
ENSG00000145391, ENSG00000145979, ENSG00000148362, ENSG00000149557, ENSG00000151067, ENSG00000151327, ENSG00000151611, ENSG00000154874, ENSG00000156273, ENSG00000157021, ENSG00000158169, ENSG00000158747, ENSG00000159216, ENSG00000159239, ENSG00000159247, ENSG00000162840, ENSG00000163156, ENSG00000163602, ENSG00000164053, ENSG00000164393, ENSG00000165121, ENSG00000166272, ENSG00000166848, ENSG00000167774, ENSG00000167807,
ENSG00000168852, ENSG00000169084, ENSG00000169093, ENSG00000170919, ENSG00000171570, ENSG00000171714, ENSG00000172014, ENSG00000172974, ENSG00000173366, ENSG00000174840, ENSG00000175170, ENSG00000175779, ENSG00000176124, ENSG00000176222, ENSG00000176659, ENSG00000176700, ENSG00000176912, ENSG00000176933, ENSG00000177337, ENSG00000177418, ENSG00000177738, ENSG00000178636, ENSG00000178882, ENSG00000179277, ENSG00000179342,
ENSG00000180071, ENSG00000180385, ENSG00000180610, ENSG00000181135, ENSG00000181222, ENSG00000182057, ENSG00000182109, ENSG00000182257, ENSG00000182621, ENSG00000182814, ENSG00000182912, ENSG00000183308, ENSG00000183514, ENSG00000183586, ENSG00000183674, ENSG00000185168, ENSG00000185641, ENSG00000186184, ENSG00000186301, ENSG00000186448, ENSG00000186854, ENSG00000186940, ENSG00000188002, ENSG00000188086, ENSG00000188185,
ENSG00000188223, ENSG00000196096, ENSG00000196295, ENSG00000196605, ENSG00000196741, ENSG00000196826, ENSG00000196951, ENSG00000197099, ENSG00000197182, ENSG00000197536, ENSG00000197692, ENSG00000197912, ENSG00000197943, ENSG00000198106, ENSG00000198948, ENSG00000200084, ENSG00000202360, ENSG00000203321, ENSG00000203441, ENSG00000203497, ENSG00000203546, ENSG00000203706, ENSG00000203709, ENSG00000203761, ENSG00000203804,
ENSG00000204055, ENSG00000204060, ENSG00000204188, ENSG00000204685, ENSG00000204709, ENSG00000204860, ENSG00000204894, ENSG00000205361, ENSG00000205464, ENSG00000205534, ENSG00000205579, ENSG00000205622, ENSG00000205794, ENSG00000206120, ENSG00000206417, ENSG00000206549, ENSG00000212127, ENSG00000213032, ENSG00000213036, ENSG00000213050, ENSG00000213160, ENSG00000213204, ENSG00000213228, ENSG00000213277, ENSG00000213297,
ENSG00000213786, ENSG00000213888, ENSG00000213904, ENSG00000214189, ENSG00000214347, ENSG00000214433, ENSG00000214439, ENSG00000214533, ENSG00000214546, ENSG00000214559, ENSG00000214646, ENSG00000214826, ENSG00000214900, ENSG00000215067, ENSG00000215146, ENSG00000215154, ENSG00000215158, ENSG00000215177, ENSG00000215367, ENSG00000215380, ENSG00000215440, ENSG00000215447, ENSG00000215464, ENSG00000215486, ENSG00000215790,
ENSG00000215838, ENSG00000215878, ENSG00000216775, ENSG00000216813, ENSG00000217372, ENSG00000217801, ENSG00000217805, ENSG00000218586, ENSG00000219993, ENSG00000220347, ENSG00000220412, ENSG00000220804, ENSG00000221990, ENSG00000223398, ENSG00000223419, ENSG00000223473, ENSG00000223475, ENSG00000223478, ENSG00000223485, ENSG00000223508, ENSG00000223546, ENSG00000223635, ENSG00000223653, ENSG00000223669, ENSG00000223725,
ENSG00000223734, ENSG00000223745, ENSG00000223749, ENSG00000223768, ENSG00000223774, ENSG00000223797, ENSG00000223799, ENSG00000223803, ENSG00000223813, ENSG00000223935, ENSG00000224032, ENSG00000224043, ENSG00000224086, ENSG00000224093, ENSG00000224110, ENSG00000224157, ENSG00000224167, ENSG00000224321, ENSG00000224358, ENSG00000224361, ENSG00000224366, ENSG00000224415, ENSG00000224441, ENSG00000224467, ENSG00000224579,
ENSG00000224614, ENSG00000224616, ENSG00000224647, ENSG00000224666, ENSG00000224671, ENSG00000224727, ENSG00000224758, ENSG00000224786, ENSG00000224815, ENSG00000224886, ENSG00000224897, ENSG00000224988, ENSG00000225039, ENSG00000225046, ENSG00000225053, ENSG00000225122, ENSG00000225138, ENSG00000225142, ENSG00000225173, ENSG00000225264, ENSG00000225292, ENSG00000225302, ENSG00000225336, ENSG00000225422, ENSG00000225446,
ENSG00000225506, ENSG00000225511, ENSG00000225513, ENSG00000225720, ENSG00000225727, ENSG00000225746, ENSG00000225806, ENSG00000225813, ENSG00000225850, ENSG00000225880, ENSG00000225914, ENSG00000225938, ENSG00000225969, ENSG00000225975, ENSG00000225979, ENSG00000225981, ENSG00000226007, ENSG00000226054, ENSG00000226074, ENSG00000226200, ENSG00000226212, ENSG00000226239, ENSG00000226314, ENSG00000226330, ENSG00000226386,
ENSG00000226435, ENSG00000226445, ENSG00000226472, ENSG00000226570, ENSG00000226592, ENSG00000226652, ENSG00000226659, ENSG00000226664, ENSG00000226756, ENSG00000226803, ENSG00000226819, ENSG00000226822, ENSG00000226853, ENSG00000226856, ENSG00000226864, ENSG00000226900, ENSG00000226912, ENSG00000226938, ENSG00000226944, ENSG00000226945, ENSG00000226964, ENSG00000227014, ENSG00000227018, ENSG00000227028, ENSG00000227036,
ENSG00000227038, ENSG00000227110, ENSG00000227141, ENSG00000227175, ENSG00000227195, ENSG00000227262, ENSG00000227295, ENSG00000227300, ENSG00000227398, ENSG00000227436, ENSG00000227482, ENSG00000227486, ENSG00000227492, ENSG00000227540, ENSG00000227543, ENSG00000227589, ENSG00000227634, ENSG00000227671, ENSG00000227702, ENSG00000227742, ENSG00000227758, ENSG00000227766, ENSG00000227775, ENSG00000227790, ENSG00000227799,
ENSG00000227832, ENSG00000227910, ENSG00000227919, ENSG00000227925, ENSG00000227934, ENSG00000227946, ENSG00000227953, ENSG00000227959, ENSG00000228015, ENSG00000228043, ENSG00000228044, ENSG00000228065, ENSG00000228111, ENSG00000228175, ENSG00000228201, ENSG00000228242, ENSG00000228262, ENSG00000228265, ENSG00000228274, ENSG00000228288, ENSG00000228293, ENSG00000228322, ENSG00000228323, ENSG00000228327, ENSG00000228340,
ENSG00000228350, ENSG00000228393, ENSG00000228404, ENSG00000228420, ENSG00000228432, ENSG00000228506, ENSG00000228616, ENSG00000228624, ENSG00000228703, ENSG00000228709, ENSG00000228737, ENSG00000228750, ENSG00000228757, ENSG00000228782, ENSG00000228791, ENSG00000228801, ENSG00000228839, ENSG00000228848, ENSG00000228903, ENSG00000228917, ENSG00000228956, ENSG00000228957, ENSG00000229048, ENSG00000229068, ENSG00000229112,
ENSG00000229143, ENSG00000229167, ENSG00000229204, ENSG00000229220, ENSG00000229291, ENSG00000229334, ENSG00000229367, ENSG00000229386, ENSG00000229388, ENSG00000229421, ENSG00000229498, ENSG00000229539, ENSG00000229582, ENSG00000229609, ENSG00000229647, ENSG00000229666, ENSG00000229672, ENSG00000229694, ENSG00000229715, ENSG00000229766, ENSG00000229836, ENSG00000229862, ENSG00000229927, ENSG00000229931, ENSG00000229947,
ENSG00000229970, ENSG00000230026, ENSG00000230084, ENSG00000230092, ENSG00000230104, ENSG00000230157, ENSG00000230185, ENSG00000230216, ENSG00000230310, ENSG00000230337, ENSG00000230385, ENSG00000230400, ENSG00000230415, ENSG00000230438, ENSG00000230457, ENSG00000230477, ENSG00000230500, ENSG00000230521, ENSG00000230530, ENSG00000230555, ENSG00000230570, ENSG00000230641, ENSG00000230658, ENSG00000230695, ENSG00000230731,
ENSG00000230832, ENSG00000230866, ENSG00000230882, ENSG00000230910, ENSG00000230914, ENSG00000230955, ENSG00000230992, ENSG00000230997, ENSG00000231031, ENSG00000231154, ENSG00000231160, ENSG00000231170, ENSG00000231187, ENSG00000231188, ENSG00000231294, ENSG00000231304, ENSG00000231424, ENSG00000231441, ENSG00000231467, ENSG00000231468, ENSG00000231566, ENSG00000231584, ENSG00000231699, ENSG00000231711, ENSG00000231747,
ENSG00000231770, ENSG00000231793, ENSG00000231802, ENSG00000231840, ENSG00000231856, ENSG00000231881, ENSG00000231909, ENSG00000231916, ENSG00000231920, ENSG00000231991, ENSG00000232022, ENSG00000232065, ENSG00000232098, ENSG00000232104, ENSG00000232117, ENSG00000232118, ENSG00000232202, ENSG00000232208, ENSG00000232220, ENSG00000232298, ENSG00000232352, ENSG00000232412, ENSG00000232480, ENSG00000232504, ENSG00000232698,
ENSG00000232725, ENSG00000232756, ENSG00000232789, ENSG00000232807, ENSG00000232874, ENSG00000232912, ENSG00000232983, ENSG00000233008, ENSG00000233033, ENSG00000233058, ENSG00000233098, ENSG00000233108, ENSG00000233203, ENSG00000233225, ENSG00000233246, ENSG00000233255, ENSG00000233275, ENSG00000233333, ENSG00000233352, ENSG00000233396, ENSG00000233483, ENSG00000233509, ENSG00000233529, ENSG00000233547, ENSG00000233684,
ENSG00000233720, ENSG00000233723, ENSG00000233766, ENSG00000233797, ENSG00000233806, ENSG00000233825, ENSG00000233838, ENSG00000233871, ENSG00000233885, ENSG00000233902, ENSG00000233928, ENSG00000233937, ENSG00000233975, ENSG00000234041, ENSG00000234062, ENSG00000234076, ENSG00000234233, ENSG00000234279, ENSG00000234323, ENSG00000234336, ENSG00000234350, ENSG00000234383, ENSG00000234476, ENSG00000234494, ENSG00000234509,
ENSG00000234571, ENSG00000234636, ENSG00000234678, ENSG00000234685, ENSG00000234690, ENSG00000234695, ENSG00000234703, ENSG00000234773, ENSG00000234784, ENSG00000234811, ENSG00000234816, ENSG00000234961, ENSG00000234962, ENSG00000235021, ENSG00000235035, ENSG00000235042, ENSG00000235079, ENSG00000235151, ENSG00000235159, ENSG00000235189, ENSG00000235214, ENSG00000235237, ENSG00000235298, ENSG00000235354, ENSG00000235371,
ENSG00000235408, ENSG00000235420, ENSG00000235501, ENSG00000235586, ENSG00000235636, ENSG00000235645, ENSG00000235790, ENSG00000235910, ENSG00000235944, ENSG00000236018, ENSG00000236021, ENSG00000236053, ENSG00000236085, ENSG00000236115, ENSG00000236153, ENSG00000236200, ENSG00000236255, ENSG00000236269, ENSG00000236437, ENSG00000236504, ENSG00000236519, ENSG00000236527, ENSG00000236617, ENSG00000236643, ENSG00000236658,
ENSG00000236677, ENSG00000236750, ENSG00000236751, ENSG00000236779, ENSG00000236894, ENSG00000237004, ENSG00000237021, ENSG00000237054, ENSG00000237118, ENSG00000237126, ENSG00000237259, ENSG00000237265, ENSG00000237276, ENSG00000237298, ENSG00000237352, ENSG00000237379, ENSG00000237436, ENSG00000237499, ENSG00000237620, ENSG00000237637, ENSG00000237753, ENSG00000237784, ENSG00000237786, ENSG00000237797, ENSG00000237854,
ENSG00000237864, ENSG00000237879, ENSG00000237945, ENSG00000237947, ENSG00000237980, ENSG00000238018, ENSG00000238045, ENSG00000238058, ENSG00000238123, ENSG00000238139, ENSG00000238164, ENSG00000238166, ENSG00000238168, ENSG00000238221, ENSG00000238266, ENSG00000238279, ENSG00000238286, ENSG00000238287, ENSG00000238290, ENSG00000239332, ENSG00000239445, ENSG00000239455, ENSG00000239500, ENSG00000239523, ENSG00000239626,
ENSG00000239793, ENSG00000239899, ENSG00000239926, ENSG00000239969, ENSG00000239985, ENSG00000240006, ENSG00000240063, ENSG00000240524, ENSG00000240790, ENSG00000240800, ENSG00000240875, ENSG00000241146, ENSG00000241438, ENSG00000241456, ENSG00000241690, ENSG00000241721, ENSG00000241907, ENSG00000241990, ENSG00000242073, ENSG00000242136, ENSG00000242147, ENSG00000242242, ENSG00000242337, ENSG00000242390, ENSG00000242759,
ENSG00000242849, ENSG00000242908, ENSG00000243022, ENSG00000243024, ENSG00000243193, ENSG00000243479, ENSG00000243491, ENSG00000243501, ENSG00000243766, ENSG00000243810, ENSG00000243915, ENSG00000244036, ENSG00000244153, ENSG00000244171, ENSG00000244239, ENSG00000244265, ENSG00000244300, ENSG00000244541, ENSG00000244560, ENSG00000244573, ENSG00000244619, ENSG00000244627, ENSG00000244879, ENSG00000245059, ENSG00000245112,
ENSG00000245281, ENSG00000245322, ENSG00000245330, ENSG00000245468, ENSG00000245526, ENSG00000245552, ENSG00000245662, ENSG00000245750, ENSG00000245768, ENSG00000245904, ENSG00000245910, ENSG00000245958, ENSG00000246250, ENSG00000246263, ENSG00000246323, ENSG00000246334, ENSG00000246560, ENSG00000246575, ENSG00000246596, ENSG00000246889, ENSG00000246982, ENSG00000247199, ENSG00000247317, ENSG00000247324, ENSG00000247570,
ENSG00000247699, ENSG00000247735, ENSG00000248050, ENSG00000248092, ENSG00000248101, ENSG00000248121, ENSG00000248161, ENSG00000248235, ENSG00000248275, ENSG00000248278, ENSG00000248334, ENSG00000248444, ENSG00000248503, ENSG00000248587, ENSG00000248727, ENSG00000248821, ENSG00000248846, ENSG00000248925, ENSG00000248955, ENSG00000248993, ENSG00000248996, ENSG00000249085, ENSG00000249141, ENSG00000249216, ENSG00000249240,
ENSG00000249249, ENSG00000249421, ENSG00000249494, ENSG00000249540, ENSG00000249572, ENSG00000249590, ENSG00000249599, ENSG00000249650, ENSG00000249673, ENSG00000249679, ENSG00000249738, ENSG00000249740, ENSG00000249743, ENSG00000249773, ENSG00000249846, ENSG00000249852, ENSG00000249947, ENSG00000249967, ENSG00000249996, ENSG00000250061, ENSG00000250115, ENSG00000250174, ENSG00000250222, ENSG00000250257, ENSG00000250264,
ENSG00000250299, ENSG00000250332, ENSG00000250339, ENSG00000250343, ENSG00000250344, ENSG00000250362, ENSG00000250508, ENSG00000250519, ENSG00000250564, ENSG00000250600, ENSG00000250622, ENSG00000250634, ENSG00000250644, ENSG00000250656, ENSG00000250705, ENSG00000250727, ENSG00000250762, ENSG00000250770, ENSG00000250900, ENSG00000250914, ENSG00000250938, ENSG00000250962, ENSG00000250971, ENSG00000250999, ENSG00000251003,
ENSG00000251026, ENSG00000251151, ENSG00000251161, ENSG00000251234, ENSG00000251273, ENSG00000251285, ENSG00000251298, ENSG00000251348, ENSG00000251357, ENSG00000251396, ENSG00000251450, ENSG00000251508, ENSG00000251516, ENSG00000251535, ENSG00000251537, ENSG00000251550, ENSG00000251583, ENSG00000251593, ENSG00000251604, ENSG00000251802, ENSG00000252139, ENSG00000252211, ENSG00000252284, ENSG00000252410, ENSG00000253111
